GO term: translation release factor complex
Species: Arabidopsis thaliana
Database: Gene Ontology annotations
Description: A heterodimeric complex involved in the release of a nascent polypeptide chain from a ribosome.
Identifier: GO:0018444
Synonyms: eukaryotic peptide chain release factor
Parent terms: is a protein-containing complex; part of cytoplasm
Aspect: cellular component
Evidence codes: IBA biological aspect of ancestor

Genes annotated directly: part of, IBA (4):
AT1G18070, ERF1-1, ERF1-2, ERF1-3
